# negative regulation of appetite by leptin-mediated signaling pathway

Organism: Gallus gallus
Source: Gene Ontology annotations
Aspect: biological process
Evidence codes: IBA biological aspect of ancestor; IEA electronic annotation

The series of molecular signals initiated by leptin binding to its receptor on the surface of a cell, which reduces appetite, the desire or physical craving for food.

Genes annotated directly (3):
- MKKS (MKKS centrosomal shuttling protein): involved in, IEA
- LEP (leptin): involved in, IBA
- BBS4 (Bardet-Biedl syndrome 4): involved in, IEA

Identifier: GO:0038108
Synonyms: inhibition of appetite by leptin signaling; negative regulation of appetite by leptin-mediated signalling pathway; reduction of appetite by leptin-mediated signaling; suppression of appetite by leptin-mediated signaling pathway
Parent terms: is a negative regulation of appetite; is a leptin-mediated signaling pathway
